# definitive erythrocyte differentiation

Organism: Mus musculus
Source: Gene Ontology annotations
Aspect: biological process
Evidence codes: IMP mutant phenotype

Erythrocyte differentiation which occurs as part of the process of definitive hemopoiesis.

Genes annotated directly (5):
- Cdk5rap3 (CDK5 regulatory subunit associated protein 3): involved in, IMP PMID:30635284
- Ncor1 (nuclear receptor co-repressor 1): acts upstream of or within, IMP (occurs in liver; results in acquisition of features of erythrocyte) PMID:11030619
- Smarca4 (SWI/SNF related, matrix associated, actin dependent regulator of chromatin, subfamily a, member 4): acts upstream of or within, IMP (results in acquisition of features of primitive red blood cell) PMID:16287714
- Tgfbr3 (transforming growth factor, beta receptor III): involved in, IMP PMID:12773577
- Zfpm1 (zinc finger protein, multitype 1): acts upstream of or within, IMP PMID:9553047

Identifier: GO:0060318
Synonyms: definitive erythropoiesis; definitive RBC differentiation; definitive red blood cell differentiation
Parent terms: is a erythrocyte differentiation; part of definitive hemopoiesis
